Disease: syndromic X-linked intellectual disability Lubs type
Species: Rattus norvegicus
Database: Rat Genome Database disease ontology annotations
Description: A syndromic X-linked intellectual disability characterized by moderate to profound intellectual disability, infantile hypotonia, mild dysmorphic features, poor speech development, autistic features, seizures, progressive spasticity, and recurrent infections in males that has material basis in duplication or triplication of the MECP2 gene on chromosome Xq28.
Identifier: DOID:0060799
Synonyms: Lubs X-linked mental retardation syndrome; MECP2 duplication syndrome; MRXSL; syndromic X-linked intellectual developmental disorder, Lubs type; syndromic X-linked mental retardation, Lubs type; trisomy Xq28
Parent terms: is a syndromic X-linked intellectual disability; is a chromosomal duplication syndrome; is a gene duplication disease
Evidence codes: ISO sequence orthology

Genes annotated directly (1):
- Mecp2 (methyl CpG binding protein 2): ISO from CTD; ISO from OMIM; ISO from ClinVar PMID:10508514
